Organism: Homo sapiens
Source: GenCC gene-disease validity submissions

Genes (7):
- ADD3 (adducin 3): moderate (autosomal recessive, ClinGen) PMID:23836506 PMID:29768408
- CACNA1B (calcium voltage-gated channel subunit alpha1 B): moderate (autosomal recessive, ClinGen) PMID:16939638 PMID:30982612
- ELP2 (elongator acetyltransferase complex subunit 2): definitive (autosomal recessive, ClinGen) PMID:25847581 PMID:28726809
- EMC1 (ER membrane protein complex subunit 1): moderate (autosomal recessive, ClinGen) PMID:26942288 PMID:29271071; moderate (autosomal dominant, ClinGen) PMID:26942288 PMID:35234901; strong (autosomal dominant, PanelApp Australia) PMID:26942288 PMID:35234901; strong (autosomal recessive, PanelApp Australia) PMID:26942288 PMID:29271071
- KMT2B (lysine methyltransferase 2B): definitive (autosomal dominant, ClinGen) PMID:23426673 PMID:29276005
- PSMF1 (proteasome inhibitor subunit 1): strong (autosomal recessive, PanelApp Australia)
- RAB11A (RAB11A, member RAS oncogene family): moderate (autosomal dominant, ClinGen) PMID:29100083 PMID:33875846

Disease: complex neurodevelopmental disorder with motor features
Identifier: MONDO:0100516
